regulation of opsin-mediated signaling pathway
Sus scrofa, Gene Ontology annotations

Any process that modulates the frequency, rate or extent of opsin-mediated signaling.

Identifier: GO:0022400
Synonyms: regulation of rhodopsin mediated signaling pathway; regulation of rhodopsin mediated signalling
Parent terms: is a regulation of G protein-coupled receptor signaling pathway; is a regulation of response to external stimulus
Regulates: regulates G protein-coupled opsin signaling pathway
Child terms with annotated genes: negative regulation of opsin-mediated signaling pathway (3)
Aspect: biological process
Evidence codes: IEA electronic annotation

Genes annotated directly (3):
- GUCY2D (guanylate cyclase 2D, retinal): involved in, IEA
- SLC24A1 (solute carrier family 24 member 1): involved in, IEA
- GRK1 (G protein-coupled receptor kinase 1): involved in, IEA

Further genes annotated to more specific terms (2):
ARR3, GRK7
